Organism: Mus musculus
Source: RegNetwork

Targets (156):
9530068E07Rik, Adam22, Adat1, Amot, Amph, Ankrd13b, Ap2m1, Api5, Appl1, Arhgef6, Armcx6, Atg12, Bbx, BC029722, Bcl11b, Bcl2l11, Bcl9, Brwd1, Cadm3, Capza1, Cbfa2t2, Ccdc178, Ccnd3, Cd28, Cds2,
Cemip2, Cflar, Cggbp1, Col6a3, Cpne8, Creb1, Crispld1, Csnk1g3, Ctdspl2, Cyth3, D430041D05Rik, Dazap1, Dclk1, Dennd5b, Dhx40, Dicer1, Diras2, Dpysl5, Drd5, Eif4e, Elavl4, Eomes, Epc1, Fbxl20, Fem1b,
Fgfr1, Foxj2, Foxp2, Frk, Fzd5, Gcg, Gfpt2, Gnao1, Gnl1, Gpm6a, Gria3, Grm5, Hmgb1, Id2, Igf2bp3, Iqch, Kif1b, Ltn1, Lyn, Map2k5, Mapre2, Mbnl1, Miga1, Mims1, Mllt10,
Myo15a, Naa30, Nat8l, Ncoa2, Nek9, Nfatc3, Nfia, Nhsl2, Nrg3, Nt5dc3, Onecut2, Pafah1b2, Pan3, Pbrm1, Pdcd4, Pdzrn3, Phc2, Plcb1, Plxna2, Ppp1r1b, Ppp1r9a, Ppp2r2b, Prr9, Psd3, Ptprj,
Pum2, Qki, Rab6a, Rai2, Rap2a, Rapgef6, Rcc2, Rflnb, Rfwd3, Rlim, Rnf214, Runx2, Scoc, Selenoi, Septin12, Sestd1, Sh3kbp1, Sipa1l1, Slc24a2, Slc25a36, Smad7, Smg5, Smg7, Smurf2, Sos2,
Srsf1, St8sia3, Stau1, Sub1, Sybu, Syt5, Taf5, Tanc2, Taok1, Tardbp, Tbl1xr1, Tcap, Tcf12, Tcf4, Tdrd12, Tet3, Tfeb, Tnrc6b, Trappc8, Trib2, Trip12, Trpc5, Ubr3, Vegfd, Ypel2,
Zfp148, Zfp410, Zfp462, Zfp800, Zkscan3, Zmat3

Regulator: mmu-miR-330-3p
